Organism: Homo sapiens
Source: Harmonizome dataset DGIdb Drug Targets 2026
Set type: drug
Association: protein-drug associations by data aggregation and curation
Measurement: association by data aggregation

Genes (13):
RELA THPO RGS4 MTOR CBX1 HPGD ALDH1A1 HSD17B10 CYP2C9 CYP2C19 VDR CYP1A2 EHMT2

Set: PYRROLIDINE DITHIOCARBAMATE
Link: https://dgidb.org/results?searchType=drug&searchTerms=PYRROLIDINE DITHIOCARBAMATE
